Propionic acidemia
Homo sapiens, Enrichr library Jensen DISEASES

Set type: genes associated with a disease
Resource: http://diseases.jensenlab.org/

Genes (19):
ACAD8, ACADL, ACADM, ACADSB, ACADVL, ALDH4A1, ASL, CRYGD, FTCD, HMGCL, MCEE, MLYCD, MMAA, MMD, MMUT, MYBPH, PCCA, SLC25A13, SMOC1
